# Set1C/COMPASS complex (GO:0048188)

Organism: Homo sapiens
Source: miEAA, GO Annotations indirect mature

microRNAs (362):
hsa-miR-619-5p, hsa-miR-4685-5p, hsa-miR-103a-3p, hsa-miR-6086, hsa-miR-375-3p, hsa-miR-124-3p, hsa-miR-1179, hsa-miR-7157-5p, hsa-miR-6848-3p, hsa-miR-548av-3p, hsa-miR-1468-3p, hsa-miR-4795-5p, hsa-miR-6794-5p, hsa-miR-9-5p, hsa-miR-4311, hsa-miR-6878-5p, hsa-miR-4469, hsa-miR-450b-5p, hsa-miR-764, hsa-miR-548j-3p, hsa-miR-1-3p, hsa-miR-4472, hsa-miR-550b-2-5p, hsa-miR-676-5p, hsa-miR-4513,
hsa-miR-222-3p, hsa-miR-1238-5p, hsa-miR-193a-3p, hsa-let-7b-5p, hsa-miR-6806-3p, hsa-miR-548x-3p, hsa-miR-6748-5p, hsa-miR-4749-5p, hsa-miR-6511b-3p, hsa-miR-1827, hsa-miR-21-5p, hsa-miR-4716-3p, hsa-miR-5195-5p, hsa-miR-6499-3p, hsa-miR-4524b-5p, hsa-miR-877-3p, hsa-miR-1913, hsa-miR-3136-5p, hsa-miR-548ac, hsa-miR-6746-5p, hsa-miR-372-5p, hsa-miR-128-3p, hsa-miR-646, hsa-miR-6853-3p, hsa-miR-134-5p,
hsa-miR-25-3p, hsa-miR-5591-5p, hsa-miR-8055, hsa-miR-5588-3p, hsa-miR-4306, hsa-miR-140-3p, hsa-miR-1228-5p, hsa-miR-3940-5p, hsa-miR-6766-5p, hsa-miR-6501-5p, hsa-miR-4731-5p, hsa-miR-6759-5p, hsa-miR-608, hsa-miR-4772-3p, hsa-miR-7111-5p, hsa-miR-4756-3p, hsa-miR-4781-5p, hsa-miR-6890-3p, hsa-miR-6842-5p, hsa-miR-744-5p, hsa-miR-4758-3p, hsa-miR-7-5p, hsa-miR-6131, hsa-miR-3166, hsa-miR-6721-5p,
hsa-miR-125b-2-3p, hsa-miR-580-3p, hsa-miR-6726-5p, hsa-miR-6837-5p, hsa-miR-6736-5p, hsa-miR-6825-5p, hsa-miR-185-5p, hsa-miR-4507, hsa-miR-4701-5p, hsa-miR-6739-5p, hsa-miR-607, hsa-miR-3612, hsa-miR-3613-3p, hsa-miR-130b-5p, hsa-miR-330-3p, hsa-miR-8068, hsa-miR-1296-5p, hsa-miR-3193, hsa-miR-4446-5p, hsa-miR-6764-5p, hsa-miR-4435, hsa-miR-4300, hsa-miR-299-3p, hsa-miR-2467-3p, hsa-miR-155-5p,
hsa-miR-6778-5p, hsa-miR-4257, hsa-miR-6865-3p, hsa-miR-548d-3p, hsa-miR-3663-5p, hsa-miR-17-3p, hsa-miR-4691-5p, hsa-miR-4433b-3p, hsa-miR-296-5p, hsa-miR-3616-5p, hsa-miR-548bb-3p, hsa-miR-103b, hsa-miR-489-3p, hsa-miR-30c-5p, hsa-miR-4726-3p, hsa-miR-6511a-3p, hsa-miR-149-5p, hsa-miR-4524a-5p, hsa-miR-216b-5p, hsa-miR-27b-3p, hsa-miR-7106-5p, hsa-miR-378a-5p, hsa-miR-6769b-3p, hsa-miR-3672, hsa-miR-548g-5p,
hsa-miR-6727-3p, hsa-miR-6769a-5p, hsa-miR-30b-5p, hsa-miR-6796-5p, hsa-miR-107, hsa-miR-151a-5p, hsa-miR-1236-3p, hsa-miR-324-3p, hsa-miR-590-5p, hsa-miR-541-3p, hsa-miR-6879-5p, hsa-miR-1206, hsa-miR-501-5p, hsa-miR-4447, hsa-miR-6751-5p, hsa-miR-6807-5p, hsa-miR-4423-5p, hsa-miR-23a-3p, hsa-miR-15a-5p, hsa-miR-129-5p, hsa-miR-6733-3p, hsa-miR-6803-5p, hsa-miR-19b-1-5p, hsa-miR-125a-3p, hsa-miR-548f-5p,
hsa-miR-4764-5p, hsa-miR-6747-5p, hsa-miR-29b-1-5p, hsa-miR-6731-5p, hsa-miR-4763-3p, hsa-miR-1227-3p, hsa-miR-5698, hsa-miR-371b-5p, hsa-miR-6788-5p, hsa-miR-6838-5p, hsa-miR-4753-3p, hsa-miR-302f, hsa-miR-6804-5p, hsa-miR-548h-3p, hsa-miR-371a-5p, hsa-miR-605-3p, hsa-miR-204-5p, hsa-miR-4651, hsa-miR-4524a-3p, hsa-miR-6793-5p, hsa-miR-3158-5p, hsa-miR-2054, hsa-miR-6820-5p, hsa-miR-4664-5p, hsa-miR-6870-5p,
hsa-miR-548aw, hsa-miR-6752-3p, hsa-miR-4723-3p, hsa-miR-3118, hsa-miR-4755-5p, hsa-miR-6777-5p, hsa-miR-7110-5p, hsa-miR-4310, hsa-miR-193b-3p, hsa-miR-548aj-5p, hsa-miR-3175, hsa-miR-6506-5p, hsa-miR-4480, hsa-miR-92b-5p, hsa-miR-766-5p, hsa-miR-548g-3p, hsa-miR-1205, hsa-miR-4771, hsa-miR-513a-5p, hsa-miR-195-5p, hsa-miR-2276-3p, hsa-miR-16-5p, hsa-miR-211-5p, hsa-miR-4284, hsa-miR-3934-5p,
hsa-miR-1910-3p, hsa-miR-6756-5p, hsa-miR-3928-5p, hsa-miR-548ah-3p, hsa-miR-320a-3p, hsa-miR-4758-5p, hsa-miR-513b-3p, hsa-miR-5197-3p, hsa-miR-8085, hsa-miR-342-5p, hsa-miR-27a-3p, hsa-miR-4485-5p, hsa-miR-4747-5p, hsa-miR-4665-5p, hsa-miR-3913-3p, hsa-miR-606, hsa-miR-6089, hsa-miR-920, hsa-miR-570-3p, hsa-miR-4252, hsa-miR-30a-5p, hsa-miR-760, hsa-miR-5006-3p, hsa-miR-4722-3p, hsa-miR-8063,
hsa-miR-6840-3p, hsa-miR-642a-5p, hsa-miR-183-5p, hsa-miR-4745-5p, hsa-miR-3124-3p, hsa-miR-6770-5p, hsa-miR-6864-3p, hsa-miR-5196-5p, hsa-miR-6752-5p, hsa-miR-6886-5p, hsa-miR-5699-5p, hsa-miR-30d-5p, hsa-miR-1915-3p, hsa-miR-122-5p, hsa-miR-1184, hsa-miR-30a-3p, hsa-miR-4525, hsa-miR-507, hsa-miR-548c-3p, hsa-miR-527, hsa-miR-30e-5p, hsa-miR-6819-5p, hsa-miR-497-5p, hsa-miR-3121-5p, hsa-miR-376a-3p,
hsa-miR-6516-5p, hsa-miR-1275, hsa-let-7e-5p, hsa-miR-3680-3p, hsa-miR-17-5p, hsa-miR-1289, hsa-miR-6798-5p, hsa-miR-30c-1-3p, hsa-miR-615-3p, hsa-miR-4711-5p, hsa-miR-573, hsa-miR-6832-3p, hsa-miR-4698, hsa-miR-6859-3p, hsa-miR-5681a, hsa-miR-4749-3p, hsa-miR-361-5p, hsa-miR-4755-3p, hsa-miR-4723-5p, hsa-miR-1207-5p, hsa-miR-4455, hsa-miR-449b-3p, hsa-miR-4323, hsa-miR-885-3p, hsa-miR-623,
hsa-miR-15b-5p, hsa-miR-2276-5p, hsa-miR-6892-3p, hsa-miR-412-3p, hsa-miR-6855-3p, hsa-miR-548ae-3p, hsa-miR-548aq-3p, hsa-miR-6835-5p, hsa-miR-6081, hsa-miR-3189-5p, hsa-miR-744-3p, hsa-miR-6846-3p, hsa-miR-6857-3p, hsa-miR-6515-3p, hsa-miR-8069, hsa-miR-6792-3p, hsa-miR-518a-5p, hsa-miR-3183, hsa-miR-92a-3p, hsa-miR-6778-3p, hsa-miR-92b-3p, hsa-miR-6742-5p, hsa-miR-4701-3p, hsa-miR-455-3p, hsa-miR-4302,
hsa-miR-484, hsa-miR-6889-5p, hsa-miR-6843-3p, hsa-miR-92a-1-5p, hsa-miR-491-5p, hsa-miR-548aj-3p, hsa-miR-142-3p, hsa-miR-6827-5p, hsa-miR-19b-2-5p, hsa-miR-4706, hsa-miR-1247-3p, hsa-miR-6511a-5p, hsa-miR-3910, hsa-miR-6719-3p, hsa-miR-3151-5p, hsa-miR-6885-3p, hsa-miR-6737-5p, hsa-miR-7109-5p, hsa-miR-557, hsa-miR-616-5p, hsa-miR-6812-5p, hsa-miR-1273h-3p, hsa-miR-548z, hsa-miR-6821-3p, hsa-miR-5089-5p,
hsa-miR-942-3p, hsa-miR-5010-5p, hsa-miR-650, hsa-miR-6771-5p, hsa-miR-383-5p, hsa-miR-424-5p, hsa-miR-197-3p, hsa-miR-4660, hsa-miR-548x-5p, hsa-miR-376b-3p, hsa-miR-9500, hsa-miR-4644, hsa-miR-4772-5p, hsa-miR-6077, hsa-miR-5094, hsa-miR-1253, hsa-miR-4662a-5p, hsa-miR-5589-5p, hsa-miR-588, hsa-miR-6769b-5p, hsa-miR-30c-2-3p, hsa-miR-6790-3p, hsa-miR-373-5p, hsa-miR-1233-5p, hsa-miR-503-5p,
hsa-miR-548am-3p, hsa-miR-377-5p, hsa-miR-4481, hsa-miR-92a-2-5p, hsa-miR-1262, hsa-miR-18a-3p, hsa-miR-19a-5p, hsa-miR-5003-3p, hsa-miR-6090, hsa-miR-127-5p, hsa-miR-654-5p, hsa-miR-4439
